Organism: Homo sapiens
Source: ChEA3 tissue library, endocrine glands
Content: genes co-expressed with the factor in samples of this tissue

Co-expressed genes (300):
TXNDC11, BHLHA15, TAPBPL, TMED10, FAM8A1, CABIN1, SEL1L, RNF38, TOB2, CUX1, ERLIN2, LRIG1, FBXL3, TPD52, SPCS3, MTCH1, HSD17B4, TMEM123, RBL2, ZDHHC2, CRY2, GPR107, RTN3, PJA2, ZFYVE9,
HERPUD1, CDC50B, HLA-E, PPP2R5A, PDIA3, TMEM248, HIRA, NDFIP1, PTP4A2, NBR1, CD24, ST6GALNAC2, SLC20A2, ADD3, CALR, TM9SF2, BCL2, B3GNT9, SETD3, RPS6KA1, HYOU1, TMEM125, CRELD2, RORC, COL23A1,
SLC38A10, ATP9A, ALDH18A1, FAM151A, ZMYND11, PIK3R4, TMED2, SLC4A4, ID4, CDH16, SH3BGRL2, CCNI, DNAJC3, TG, ASAH1, PPIC, APMAP, CCDC85A, TMEM129, CMTM4, ITM2B, AHCYL2, ZNF740, GLUL, SORT1,
RNF13, PDIK1L, CTNND1, MARF1, TSHR, RUSF1, STIM1, NEBL, KLF13, SNTA1, BMP7, CREB3L2, SLC1A1, MMP15, FOXE1, AKAP1, TEF, RRBP1, ARHGEF10L, TRAK1, CCDC110, PTPN21, ZBTB4, ABHD12, UBTF,
TPPP, TDRD5, TMBIM1, PAFAH1B1, C16orf89, COPA, NT5C2, LRRC1, FMOD, SND1, STT3B, HSP90B1, ARHGEF5, CDS1, PRAG1, LRP11, PLEKHO2, RIOX2, ATP8B1, CDR2, CDK14, FHDC1, MBTPS1, TES, TIFA,
SLC39A7, PUM2, SACM1L, SMARCA2, ARHGAP6, TMT1A, ERO1B, DTNB, HSPA5, FYCO1, INPP5J, ALKBH5, RAF1, PRR15L, CDH1, TMTC2, DUSP22, SPINT2, SEC23B, PDCD6IP, FZD1, MANF, CLCNKB, BMP8B, SESN3,
GLIS3, WDR72, EPB41L4B, SNX4, SNX18, GORASP1, WFDC2, HK1, FAM167A, SDC2, PI4K2B, LIMK2, SLFN11, GJD3, TMEM9B, TRIM26, SOD3, TPMT, TOM1L2, GTF3C1, FCHO2, IGIP, C1orf210, LRP6, SLC25A42,
SRPRA, FCGBP, CELSR2, LPCAT2, ITPR1, RYK, CXCR6, C6orf89, TEX261, ZFP36L2, CBX7, ESYT2, LRGUK, KLHL22, ZMAT4, GALNT18, PHF2, GFPT1, IRF2BP2, TOMM20, SHMT1, RPN1, CYTH3, SUN1, MKNK2,
CROT, LY75, DNASE2, SPRYD3, METRNL, TOP2B, PALS1, CLIC3, MAGI1, CLDN23, ANXA9, MATN2, DIO2, ZC3H7B, MYH14, SLC2A10, ARHGEF35, TRIM2, LGI3, H2AZ2, DCAF8, EIF4E3, AF186192.5, CNDP2, BICRAL,
RBBP9, CPE, MAGT1, PIK3CB, TPO, ARHGAP31, CTSZ, IFT140, DPT, F11R, PPP1R14C, SMOC2, KCTD10, FAM168A, IGKV3-20, PARP8, SLC26A4, ID1, CSGALNACT1, KMT5A, CHST1, SERP1, IGKV3-11, IGKV1D-39, SBF1,
PDIA4, ATP8A1, CRABP1, SLIT3, ZNF214, JUP, EPHA3, SCARB2, KDM3B, PRKCQ, GTF2I, OGDHL, BRD2, AIF1L, ABCA3, SYNCRIP, SMAD4, NNT, PIK3R1, TGOLN2, GAL3ST3, SUMF2, MGAT1, AFAP1L2, GRHL2,
HNRNPLL, RGS14, IGKV4-1, LUC7L2, ANGPTL1, NR3C2, DNAJB11, MRTFA, ATXN7L3B, TMED3, GIMAP1-GIMAP5, FAM53B, SLC44A1, SPECC1L, SP3, CYTH1, ATRN, MYO5B, ZNF132, TJP3, SH3RF1, CEP70, MTMR3, SORBS2, VPS36

Transcription factor: XBP1 (X-box binding protein 1)
